musculoskeletal movement, spinal reflex action
Rattus norvegicus, Gene Ontology annotations

Involuntary movement caused by the application of a stimulus to an organism and a subsequent movement. The signal processing of this movement takes place in the spinal cord.

Identifier: GO:0050883
Parent terms: is a musculoskeletal movement; is a reflex
Aspect: biological process
Evidence codes: ISO sequence orthology

Genes annotated directly (3):
- Ascl1 (achaete-scute family bHLH transcription factor 1): acts upstream of or within, ISO
- Cacna1a (calcium voltage-gated channel subunit alpha1 A): acts upstream of or within, ISO
- Drd3 (dopamine receptor D3): acts upstream of or within, ISO
